Increased Eosinophil Cell Number MP:0005011
Mus musculus, Enrichr library MGI Mammalian Phenotype Level 4 2024

Set type: genes associated with a phenotype
Resource: http://www.informatics.jax.org/

Genes (140):
- Ccr2 (C-C motif chemokine receptor 2)
- Selplg (selectin, platelet (p-selectin) ligand)
- Gnai2 (G protein subunit alpha i2)
- Mki67 (antigen identified by monoclonal antibody Ki 67)
- Rap1gap (Rap1 GTPase-activating protein)
- Amelx (amelogenin, X-linked)
- Il1rl1 (interleukin 1 receptor-like 1)
- Man2b2 (mannosidase 2, alpha B2)
- Fancl (Fanconi anemia, complementation group L)
- Rnf208 (ring finger protein 208)
- Acsm1 (acyl-CoA synthetase medium-chain family member 1)
- Sharpin (SHANK-associated RH domain interacting protein)
- Nos3 (nitric oxide synthase 3, endothelial cell)
- Hectd1 (HECT domain E3 ubiquitin protein ligase 1)
- Relb (Relb proto-oncogene, NFKB subunit)
- Il5 (interleukin 5)
- Hpse (heparanase)
- Itgam (integrin alpha M)
- Tmub2 (transmembrane and ubiquitin-like domain containing 2)
- Cog6 (component of oligomeric golgi complex 6)
- Csf2rb (colony stimulating factor 2 receptor, beta, low-affinity (granulocyte-macrophage))
- Zfp474 (zinc finger protein 474)
- Kcnip1 (Kv channel-interacting protein 1)
- Fzd9 (frizzled class receptor 9)
- Map3k14 (mitogen-activated protein kinase kinase kinase 14)
- Il17b (interleukin 17B)
- Rtraf (RNA transcription, translation and transport factor)
- Ang (angiogenin, ribonuclease, RNase A family, 5)
- Nkg7 (natural killer cell group 7 sequence)
- Lyn (Lyn proto-oncogene, Src family tyrosine kinase)
- Cimip2b (ciliary microtubule inner protein 2B)
- Rel (Rel proto-oncogene, NFKB subunit)
- Lgals3 (lectin, galactose binding, soluble 3)
- Apbb1ip (amyloid beta precursor protein binding family B member 1 interacting protein)
- EDDM3A
- Ccr3 (C-C motif chemokine receptor 3)
- Cd74 (CD74 antigen (invariant polypeptide of major histocompatibility complex, class II antigen-associated))
- Tph2 (tryptophan hydroxylase 2)
- Clock (clock circadian regulator)
- Clcn1 (chloride channel, voltage-sensitive 1)
- Adgb (androglobin)
- Foxp3 (forkhead box P3)
- Krt31 (keratin 31)
- Fbxw8 (F-box and WD-40 domain protein 8)
- Lepr (leptin receptor)
- Col17a1 (collagen, type XVII, alpha 1)
- Tpcn2 (two pore segment channel 2)
- Pfkfb2 (6-phosphofructo-2-kinase/fructose-2,6-biphosphatase 2)
- Lat (linker for activation of T cells)
- Mmp9 (matrix metallopeptidase 9)
- Asah1 (N-acylsphingosine amidohydrolase 1)
- Kif5c (kinesin family member 5C)
- Zc3hav1l (zinc finger CCCH-type, antiviral 1-like)
- Rasal3 (RAS protein activator like 3)
- Macroh2a1 (macroH2A.1 histone)
- Tyro3 (TYRO3 protein tyrosine kinase 3)
- Nexmif (neurite extension and migration factor)
- Alg1 (ALG1 chitobiosyldiphosphodolichol beta-mannosyltransferase)
- Atp7b (ATPase, copper transporting, beta polypeptide)
- Elfn2 (leucine rich repeat and fibronectin type III, extracellular 2)
- Fut4 (fucosyltransferase 4)
- Treh (trehalase (brush-border membrane glycoprotein))
- Foxn1 (forkhead box N1)
- Sik3 (SIK family kinase 3)
- Cxcr2 (C-X-C motif chemokine receptor 2)
- Ctse (cathepsin E)
- Rnf168 (ring finger protein 168)
- Sgce (sarcoglycan, epsilon)
- Rnf19b (ring finger protein 19B)
- Nsg1 (neuron specific gene family member 1)
- Spred1 (sprouty protein with EVH-1 domain 1, related sequence)
- Irag1 (inositol 1,4,5-triphosphate receptor associated 1)
- Asb2 (ankyrin repeat and SOCS box-containing 2)
- Abcg1 (ATP binding cassette subfamily G member 1)
- Hnrnpd (heterogeneous nuclear ribonucleoprotein D)
- Aars2 (alanyl-tRNA synthetase 2, mitochondrial)
- Ptgdr2 (prostaglandin D2 receptor 2)
- Fzd1 (frizzled class receptor 1)
- Pan2 (PAN2 poly(A) specific ribonuclease subunit)
- Il4 (interleukin 4)
- Bok (BCL2-related ovarian killer)
- Herc6 (hect domain and RLD 6)
- Kras (Kras proto-oncogene, GTPase)
- Setx (senataxin)
- Stat1 (signal transducer and activator of transcription 1)
- Ctu2 (cytosolic thiouridylase subunit 2)
- Itgal (integrin alpha L)
- Itgb2 (integrin beta 2)
- Dach2 (dachshund family transcription factor 2)
- Ncoa5 (nuclear receptor coactivator 5)
- Herc1 (HECT and RLD domain containing E3 ubiquitin protein ligase family member 1)
- Il13ra1 (interleukin 13 receptor, alpha 1)
- Il4ra (interleukin 4 receptor, alpha)
- Cish (cytokine inducible SH2-containing protein)
- Lta (lymphotoxin A)
- Pla2g5 (phospholipase A2, group V)
- Trp73 (transformation related protein 73)
- Blnk (B cell linker)
- Kdm1a (lysine (K)-specific demethylase 1A)
- Prkab2 (protein kinase, AMP-activated, beta 2 non-catalytic subunit)
- Abcb1b (ATP-binding cassette, sub-family B member 1B)
- Selp (selectin, platelet)
- Galr1 (galanin receptor 1)
- Pik3cg (phosphatidylinositol-4,5-bisphosphate 3-kinase catalytic subunit gamma)
- Lif (leukemia inhibitory factor)
- Emc4 (ER membrane protein complex subunit 4)
- Rag1 (recombination activating 1)
- Spata2 (spermatogenesis associated 2)
- Tnfrsf1a (tumor necrosis factor receptor superfamily, member 1a)
- Tcim (transcriptional and immune response regulator)
- Smc5 (structural maintenance of chromosomes 5)
- Bmal1 (basic helix-loop-helix ARNT like 1)
- Acer1 (alkaline ceramidase 1)
- Tm7sf2 (transmembrane 7 superfamily member 2)
- Il13 (interleukin 13)
- Auh (AU RNA binding protein/enoyl-coenzyme A hydratase)
- Dlgap2 (DLG associated protein 2)
- Mapkapk2 (MAP kinase-activated protein kinase 2)
- Slc3a1 (solute carrier family 3, member 1)
- Nfatc2ip (nuclear factor of activated T cells, cytoplasmic, calcineurin dependent 2 interacting protein)
- Havcr1 (hepatitis A virus cellular receptor 1)
- Slc35c1 (solute carrier family 35, member C1)
- Prkdc (protein kinase, DNA activated, catalytic polypeptide)
- Bach2 (BTB and CNC homology, basic leucine zipper transcription factor 2)
- Icam1 (intercellular adhesion molecule 1)
- Rgs4 (regulator of G-protein signaling 4)
- Fbxl19 (F-box and leucine-rich repeat protein 19)
- Ash1l (ASH1 like histone lysine methyltransferase)
- Ca6 (carbonic anhydrase 6)
- Lpin3 (lipin 3)
- Thbs1 (thrombospondin 1)
- Usp16 (ubiquitin specific peptidase 16)
- Hck (Hck proto-oncogene, Src family tyrosine kinase)
- Ifi44 (interferon-induced protein 44)
- Fbxo9 (F-box protein 9)
- Bcl6 (B cell leukemia/lymphoma 6)
- Btg1 (BTG anti-proliferation factor 1)
- Elmod1 (ELMO/CED-12 domain containing 1)
- Ncam2 (neural cell adhesion molecule 2)
- Npsr1 (neuropeptide S receptor 1)
